BDKRB2 (Homo sapiens): relations recorded in MSigDB transcription factor motif sets

BDKRB2 has its expression controlled by ETS1; ETS2; JUN.